# osteogenesis imperfecta type 15

Organism: Rattus norvegicus
Source: Alliance of Genome Resources disease annotations
Evidence codes: IEA electronic annotation

An osteogenesis imperfecta that has material basis in mutation in the WNT1 gene on chromosome 12q13.

Associated genes (1):
- Wnt1 (Wnt family member 1): implicated via orthology, IEA based on WNT1 (Hsa)

Identifier: DOID:0110347
Synonyms: OI15; OI, type XV; osteogenesis imperfecta type XV
Parent terms: is a autosomal recessive disease; is a osteogenesis imperfecta
